# ZNF346 (zinc finger protein 346)

Organism: Homo sapiens
Source: ChIP-Atlas target genes
Method: ChIP-seq peaks within 1 kb of the transcription start site, averaged over public experiments; at most 1,000 genes are listed

Genes ranked by mean peak score (1000):
GBA1, STAT6, PAXBP1, POLR2J3, CASC3, HOXB13, NDUFS7, NDUFS3, KBTBD4, AP1G1, TFPT, PRPF31, NUF2, GPR137, PAFAH2, ITGB3BP, EFCAB7, TMEM259, NOP16, HIGD2A, KDM5C, SRFBP1, CDIPT, ZNF335, ZNF576,
RBBP5, IRGQ, SMG8, RPS26, NME1-NME2, NME1, SUPT7L, SLC4A1AP, PPP6R1, ZNF790, DISC1, WASF2, SMG7, SSBP1, SMARCD2, WDR36, STAT3, ZNF233, UBE3B, POLG, PLEKHG2, GOSR2, LSR, ATG101, DPP9,
UBC, UTP3, BRWD1, NR1H2, SPACA6, GABPB2, TXN2, H4C3, ANKRD13A, SOX8, LMF1, ZNF408, ARHGAP1, RNF220, SF3A3, GSTA4, PRKCI, ZNF529, ZNF227, DMAP1, ZNF461, TSHZ2, TOMM40, ZNF302, ZNF571,
ZNF540, KDM3A, RPL38, CCDC174, GTPBP3, TMEM242, H4C15, H4C14, MED23, SLC24A1, INTS14, DSTYK, PPIP5K2, GIN1, ECE1, TSC1, GFI1B, RBM42, CCNI, BCL9, ZNF829, ZNF568, MRPS23, SIRT4, BRPF1,
ZNF165, ZMPSTE24, SMAP2, TRIP4, GOLGA3, ZNF383, PES1, BAG6, RNF150, ZBTB4, RTTN, POLR2A, ARFGEF2, USP30, IPO4, TNPO3, TCF3, CCAR2, RSPH4A, MRPS31, RPL27, RPS7, ZCCHC24, MTF2, TRUB2,
GTF2H4, COQ4, TSNAX, SLC25A53, STX16, RNASEK, SMARCC2, CLTC, KCTD9, CDCA2, ZNF260, FBXW9, UQCC6, RRP15, RMND1, DCPH1, SUPV3L1, LRFN3, CCDC59, CACTIN, SPDYE14, SPDYE10, PRKAR1A, CLPTM1, PIK3R3,
ALKBH3, GMNN, GABARAP, TACO1, TEX19, NOL12, UQCRC2, TM9SF4, MRPL39, HEXIM1, REXO4, PEX3, INO80C, ADAT2, ZNF773, KDM5A, CCDC77, BMS1, FAM168A, ZBTB45, ZNF839, FRA10AC1, PDAP1, GNB2, CCDC97,
BUD31, TOR1AIP1, SPOP, CSTF2T, ERAP1, AURKAIP1, YARS1, S100PBP, PAK1IP1, C6orf52, TIMM22, ZNF226, NVL, YJU2, NDUFB1, CPSF2, CPN2, WDR83OS, WDR83, RABGAP1L, MCOLN1, ZZEF1, CYB5D2, COX16, MAP4,
MAN2C1, RPL5, SFSWAP, PRRG2, NOSIP, RBL1, MICALL1, LAMP1, NRSN2, SCYL3, ALG10B, RPS14, COL6A1, PAF1, TUT1, TRMO, PCBP2, TXLNB, RPL37, ZSCAN25, HNRNPH2, PIH1D2, NKAPD1, UROS, BCCIP,
SMG5, NDUFA2, IK, ZNF566, UBB, PRPSAP1, CCDC124, TMEM222, RAD51AP1, RAB11A, FERRY3, ZNF230, PDE4A, C19orf53, WWOX, UTP18, SMN2, SMN1, NUP107, MBTD1, ANP32E, DOHH, ECH1, METTL1, EEF1AKMT3,
ALG10, GTF3C3, SREK1IP1, CWC27, PSD, CREM, PLD3, C19orf47, HIF1AN, RBSN, SYS1, SAMD4B, LRP6, ATXN7L2, HINT3, SRCAP, SLC35B1, SARS2, MRPS12, LOC730183, PROSER3, ZNF780A, SNRPD3, GUCD1, USPL1,
MGRN1, HMGB1, TADA3, COQ3, ARPC4-TTLL3, ARPC4, AP3S2, SELENOH, ARHGAP28, TTC1, RPS19, BORCS7, ADGRL1, TOMM22, PHF5A, MRPS7, GGA3, DRG2, CSTF1, AURKA, ACO2, ZNF221, SLC35E2B, NECAP2, DAPK3,
STK40, ZKSCAN3, TMEM101, CPPED1, VPS52, RPS18, POLR3B, OBSL1, INHA, DDX41, ZNF527, TMEM208, NTNG2, NDUFB3, FBXL9P, HYCC2, BRD7, ZNF224, LUC7L2, GFM1, FMC1-LUC7L2, FMC1, EIF2S3, PDE12, GNAL,
AUNIP, LSG1, ING4, HAGH, FAHD1, WDR11, TIPRL, SUGCT, MRPL27, MPLKIP, EME1, RWDD1, REEP6, PPP1R12C, PCSK4, BNIP1, UBE2I, NSA2, LTA4H, GFM2, FNTB, CALM2, MRPS18C, HSP90AB1, HELQ,
IFT56, CDK16, RPS12, AIFM1, ODAD2, SPEF2, DCT, ZNF585A, ZSCAN30, ZNF300, NUP155, RPL35A, KLHL20, DRC9, ZNF793, SYCE2, POLR3F, DZANK1, ZDHHC6, VTI1A, RSRP1, WDR70, PSMB4, ATG4C, ZNF585B,
SPRED1, PSMD8, ILF3, CACYBP, NOL8, MRPS15, CENPP, RPS4X, SGF29, COA6, COQ8B, PRMT1, FTL, DHPS, ZNF687, PMVK, DDX3X, DDX39B, POLDIP3, MYL12A, DDX42, CCDC47, UBE2B, CDKL3, ZNF561,
PRMT5, IFNAR1, DMKN, SEC24C, LTN1, BCAR3, BTN3A2, UFC1, KNL1, INTS2, CFAP20, ZNF428, NDUFAF1, EXOSC5, BCKDHA, SPHK2, RPL18, ARHGEF1, MAGOHB, ITFG2, H4C4, GINS3, FAM156A, SYNCRIP, RPLP0,
PPP5D1P, PEAK1, LY6K, HMG20A, CALM3, RAD52, ARNT, ZNFX1, SACM1L, RPL26L1, GFRA1, EIF2D, CNTROB, SECISBP2L, PEMT, GTF2H2C_2, GTF2H2, CFAP298-TCP10L, CFAP298, CCNC, SEC23B, VTA1, SDHAF3, RBM8A, NMBR,
HDAC8, DNAH2, AARS2, ZKSCAN2, PRR14, POLR3E, IRX3, FZD2, TATDN3, NSL1, SPAG9, PARK7, NME7, LMAN2, EFTUD2, DNAAF19, CATSPERG, BLZF1, ZNF629, NUP62, IL4I1, HNRNPA1L2, FBRS, ATF5, TFCP2,
PRDX1, FAT4, ADAR, FAM107B, WDPCP, NFKBIL1, MDH1, LBX1, KDM8, KBTBD7, DNAAF3, ATP6V1G2, RPL11, RIOK2, RBM28, ZNF444, KMT2D, EIF2B3, WDR74, DNAJC14, CXXC1, ZNF546, RPS29, MRPL1, HEXA,
DCP1A, CWC25, CLASP2, ZNF382, NOL11, MDGA1, GPAM, B4GAT1, ZNF503, ZNF45, POLR1H, EIF1AD, BANF1, MRPS11, MRPL46, NFX1, HNRNPA0, SIRT2, NFKBIB, KICS2, TSFM, ZNF524, TSC22D4, SLC6A6, KCTD5,
IPO13, FIZ1, ZNF223, ZCWPW1, WHR1, SLC25A23, SELENOW, MEPCE, HMGA2, DXO, RIC8B, INSYN2B, HAUS5, BRF2, ZNF570, ZNF569, RTEL1, OTUD7B, B3GALNT2, ZWILCH, RPL4, KLHL32, DNAJB12, AHCYL1, PPP1R37,
MTBP, MRPL13, KIAA0319, INKA2, DDX20, ZYG11B, KLHDC10, EIF2S1, DHX40, ATP6V1D, MYO3A, DMAC2, YIF1B, TIMM17A, PCSK1N, SNRPE, RFX1, CZIB, USF1, HDAC2, CPEB4, CAMK2N1, NUFIP2, NBPF1, MAPK14,
EGLN2, PSMD3, TMEM167B, SEC11C, PIGL, NUCKS1, KDSR, GRIPAP1, CCT8, ZNF345, PNO1, FDXACB1, COX7A2, CFAP68, RPS3A, BANP, ZNF420, SEC22B, CELF3, MAPK8IP3, FUS, DHX33, THAP10, SNAPC5, MRPS35,
LRRC49, INO80B, CHEK1, TOMM40L, TBCB, POLR2I, HIBCH, HEMK1, CAPNS1, RPL23, EIF4A2, DCLRE1B, AP4B1, QTRT1, KRR1, GTF2B, GGN, CCDC107, VPS45, TPR, ODR4, MTMR9, MIS12, GPR85, GOSR1,
DERL2, TXNDC17, TEFM, SULT2B1, SNRPB, RPL29, MARS1, KIAA0753, HSPB6, CCDC171, ARHGAP9, VMAC, SDHB, PELP1, NDUFA11, LYRM1, DYRK1B, DCUN1D3, ZNF573, MED11, INTS12, GSTCD, CSNK2A1, SLC1A3, PKM,
OXNAD1, GALK2, DPH3, COPS2, AJUBA, ZRANB2, NAA38, METTL26, GTF2H2C, FBXO38, CYB5D1, PPP2R1A, H4C8, CDK12, LEMD2, CCNT1, ZNHIT3, TRAPPC3, TNFRSF10D, RPL32, NFKBID, ILF2, THUMPD3, SNRNP35, PNP,
PMF1-BGLAP, PMF1, NCAM1, VPS35L, RAVER1, PLK3, MED18, DHX8, MRPS33, MMACHC, CCDC163, AP3M1, ADK, ZNF234, MITD1, KPTN, GGPS1, ARID4B, ZSCAN22, PTPRZ1, MYH7B, HOXC5, GSS, BLOC1S1, ZNF180,
SYT14, NCOA7, GORAB, TSPAN31, CA11, ZNF391, ZNF3, RPL6, POC1B-GALNT4, MED16, DCP1B, ATAD2, STUM, PIP5KL1, KXD1, FOXJ3, FAM20C, TMEM248, SAR1B, TTC5, MCF2L, ENDOV, ZFP30, DYNC2I2, MTRFR,
APTX, UBOX5, SLC39A11, FASTKD5, VPS33A, TMEM41A, INTS10, PTPRU, INTS5, COPS4, COMMD4, USE1, SUPT16H, PHLDB3, MYL6, ISG20, ALG14, TXNIP, PPP6R3, ZNF846, ZFP14, UBFD1, EARS2, CELF4, TNPO2,
CSDE1, ATP5MC2, ZNF133, REV3L, MARK1, ZBTB40, SPSB1, RCCD1, KCNK1, FANCD2, TTC4, SCN1B, RHBDD3, MRPL48, EWSR1, COMMD6, CHD4, AXDND1, NKAP, MRPL38, CTDSPL2, CD2BP2, ZNF850, GPKOW, GMFB,
PRRT4, PPWD1, OSGEP, IFT38, CLN3, CENPK, APEX1, STX4, PCID2, CUL4A, ARIH1, TRIM46, TADA1, SLC35A1, PROSER1, PCYOX1, NHLRC3, LAMTOR5, KRTCAP2, HDDC2, ADAMTS10, DHDDS, VIRMA, STAM2, SEC11A,
TTI2, TOR1A, PSMC4, GCDH, SRP9, NACA, CDK5RAP1, MLEC, LENG9, HMGN4, ELP3, CEP162, C19orf48P, TMEM267, SUCO, SEC13, NRTN, BLCAP, PRDM8, LIN52, HEXIM2, H2BC26, H2AC25, CFAP418, ARHGAP24,
ALDH6A1, AAR2, ZNF155, ZC3H4, STX18, PDK2, MRPL55, DPP8, THOC5, TERF2, SEMA6D, NRDC, MPI, GUK1, DUSP10, CRADD, ATP5MF-PTCD1, ATP5MF, TBL3, SRGAP3, RNPS1, ERBB3, DTX4, ZC3H10, TMED1,
SRSF7, RFFL, PTCD2, PPEF1, MTMR14, MRPS27, KCNH2, HNRNPUL1, SUGT1, RAB11B, IFTAP, FEM1A, SLC33A1, PFDN4, EIF3K, CDIP1, NSRP1, KAT5, DYM, ZNF668, ZNF646, TMEM9, MYO9B, HAUS8, CCDC90B,
RBM19, H4C5, EIF3F, ZNF384, PHF20, ADRA1A, ZNF565, ZNF146, LYRM4, FARS2, BCL2L1, ZDHHC5, UIMC1, TOE1, MUTYH, METTL16, CCT5, ATPSCKMT, HECTD2, CDC6, C12orf43, VPS29, TYW3, RAD9B, KDM1A,
CRYZ, BRIX1, YBX3, TARDBP, NFYC, MTR, HNRNPL, DCAF10, RPN2, MROH8, MED20, MAP3K13, KMT2B, CYCS, BYSL, ZBTB37, YARS2, WDR24, WBP4, TAF5, PCNX2, ELF1, SETD1A, SCNM1, PRKCSH,
LYSMD1, HLCS, ODAD3, BCAS3, ZNF331, STOML2, SHF, NSUN4, ZNF25, WDR62, THAP8, SH2B1, PNPO, MZF1, WDR55, RRM1, FAF1, ZC3HC1, WDR7, SUPT5H, MYNN, EIF4A1, ZNF607, VAMP1, TRAPPC9,
ANO6, TMEM87A, SARNP, ORMDL2, NUP133, LACTB, GANC, CEP120, ZNF225, VPS25, TTC13, TIPIN, TBC1D17, SF3B5, SASS6, IGFL4, IDE, HACL1, DLAT, RIMOC1, BTD, AKT1S1, TTC21B, SNRPC, MAP3K7,
HARS2, HARS1, DDX1, ZNF417, ZNF358, SPATA17, NR1H3, MPHOSPH10, MCEE, GPATCH2, ERAL1, DBF4B, UQCC4, ACP2, ZCCHC4, TIMM50, SPRING1, RNFT2, PGBD4, PCBD2, LYPD5, LRRC59, IST1, EMC7, SLC27A4
